Organism: Pseudomonas aeruginosa PAO1
Source: iModulonDB, dataset precise364
Method: independent component analysis of an RNA expression compendium
Expression variance explained: 0.17%

Member genes:
- PA0039: hypothetical protein [Function unknown]
- PA0445: transposase [Replication, recombination and repair]
- PA0456: cold-shock protein [Transcription]
- PA0722: hypothetical protein
- PA0805: hypothetical protein
- PA0960: hypothetical protein [Function unknown]
- PA1159: cold-shock protein [Transcription]
- napE (PA1177): nitrate reductase protein NapE [Energy production and conversion]
- PA1414: hypothetical protein
- ccoQ2 (PA1555.1): cytochrome C oxidase cbb3-type subunit CcoQ [Post-translational modification, protein turnover,and chaperones]
- PA1571: hypothetical protein
- PA1940: hypothetical protein [Inorganic ion transport and metabolism]
- pqqA (PA1985): coenzyme PQQ synthesis protein A
- PA2142a: hypothetical protein
- PA2149: hypothetical protein
- PA2182: hypothetical protein
- PA2319: transposase [Replication, recombination and repair]
- PA2376: transcriptional regulator [Transcription]
- PA2501: hypothetical protein
- cspD (PA2622): cold-shock protein CspD [Transcription]
- PA2632: hypothetical protein [Function unknown]
- PA2690: transposase [Replication, recombination and repair]
- acpP (PA2966): acyl carrier protein [Lipid transport and metabolism]
- rpmF (PA2970): 50S ribosomal protein L32 [Translation, ribosomal structure and biogenesis]
- PA3031: hypothetical protein [Function unknown]
- rmf (PA3049): ribosome modulation factor [Translation, ribosomal structure and biogenesis]
- PA3142: hypothetical protein [Replication, recombination and repair]
- PA3242: lipid A biosynthesis lauroyl acyltransferase [Cell wall/membrane/envelope biogenesis]
- capB (PA3266): major cold shock protein CspA [Transcription]
- PA3369: hypothetical protein
- PA3434: transposase [Replication, recombination and repair]
- PA3520: hypothetical protein [Inorganic ion transport and metabolism]
- PA3577: hypothetical protein
- PA3612: hypothetical protein [Function unknown]
- PA3808: hypothetical protein [Function unknown]
- PA3928: hypothetical protein [Function unknown]
- PA3966: hypothetical protein [Function unknown]
- PA3990: hypothetical protein [Function unknown]
- PA3993: transposase [Replication, recombination and repair]
- PA4108a: hypothetical protein
- PA4346: hypothetical protein
- rpmA (PA4567): 50S ribosomal protein L27 [Translation, ribosomal structure and biogenesis]
- PA4605: hypothetical protein [Function unknown]
- PA4637: hypothetical protein
- PA4703: hypothetical protein [Transcription]
- PA4738: hypothetical protein [Function unknown]
- rpsO (PA4741): 30S ribosomal protein S15 [Translation, ribosomal structure and biogenesis]
- PA4797: transposase [Replication, recombination and repair]
- PA4940: hypothetical protein [Function unknown]
- lppL (PA5276): lipopeptide LppL [Cell motility]
- rpmG (PA5315): 50S ribosomal protein L33 [Translation, ribosomal structure and biogenesis]
- PA5444: hypothetical protein [Function unknown]
- rnpA (PA5569): ribonuclease P [Translation, ribosomal structure and biogenesis]
- rpmH (PA5570): 50S ribosomal protein L34 [Translation, ribosomal structure and biogenesis]

iModulon: Translational-2 iModulon
Category: Translational
